Organism: Danio rerio
Source: FishEnrichr library KEGG 2019
Set type: genes taking part in a curated pathway

Genes (107):
- anapc13 (anaphase promoting complex subunit 13)
- anapc7 (anaphase promoting complex subunit 7)
- adcy3a (adenylate cyclase 3a)
- gnai3 (G protein subunit alpha i3)
- akt3b (AKT serine/threonine kinase 3b)
- cdc23 (CDC23 (cell division cycle 23, yeast, homolog))
- zgc:171775 (zgc:171775)
- ccnb3 (cyclin B3)
- mapk9 (mitogen-activated protein kinase 9)
- cdk1 (cyclin dependent kinase 1)
- raf1b (Raf-1 proto-oncogene, serine/threonine kinase b)
- cpeb1a (cytoplasmic polyadenylation element binding protein 1a)
- braf (B-Raf proto-oncogene, serine/threonine kinase)
- prkacbb (protein kinase, cAMP-dependent, catalytic, beta b)
- bub1 (BUB1 mitotic checkpoint serine/threonine kinase)
- prkacaa (protein kinase, cAMP-dependent, catalytic, alpha, genome duplicate a)
- mad1l1 (mitotic arrest deficient 1 like 1)
- ccna2 (cyclin A2)
- pik3r2 (phosphoinositide-3-kinase, regulatory subunit 2 (beta))
- igf1rb (insulin like growth factor 1b receptor)
- mapk10 (mitogen-activated protein kinase 10)
- adcy6a (adenylate cyclase 6a)
- cpeb1b (cytoplasmic polyadenylation element binding protein 1b)
- mapk12a (mitogen-activated protein kinase 12a)
- mapk8a (mitogen-activated protein kinase 8a)
- adcy6b (adenylate cyclase 6b)
- hsp90aa1.2 (heat shock protein 90 alpha family class A member 1, tandem duplicate 2)
- prkacba (protein kinase, cAMP-dependent, catalytic, beta a)
- adcy1a (adenylate cyclase 1a)
- pik3r3b (phosphoinositide-3-kinase, regulatory subunit 3b (gamma))
- pde3b (phosphodiesterase 3B)
- cdc27 (cell division cycle 27)
- pkmyt1 (protein kinase, membrane associated tyrosine/threonine 1)
- rps6ka2 (ribosomal protein S6 kinase, polypeptide 2)
- si:dkey-206f10.1 (si:dkey-206f10.1)
- map2k1 (mitogen-activated protein kinase kinase 1)
- anapc1 (anaphase promoting complex subunit 1)
- fzr1a (fizzy and cell division cycle 20 related 1a)
- ccnb1l (cyclin B1, like)
- prkacab (protein kinase, cAMP-dependent, catalytic, alpha, genome duplicate b)
- pik3cd (phosphatidylinositol-4,5-bisphosphate 3-kinase, catalytic subunit delta)
- pgr (progesterone receptor)
- anapc4 (anaphase promoting complex subunit 4)
- gnai2a (G protein subunit alpha i2a)
- rps6ka3b (ribosomal protein S6 kinase A3b)
- cpeb3 (cytoplasmic polyadenylation element binding protein 3)
- mapk14a (mitogen-activated protein kinase 14a)
- ccna1 (cyclin A1)
- adcy8 (adenylate cyclase 8 (brain))
- araf (A-Raf proto-oncogene, serine/threonine kinase)
- gnaia (guanine nucleotide binding protein (G protein), alpha inhibiting activity polypeptide a)
- mapk1 (mitogen-activated protein kinase 1)
- mapk11 (mitogen-activated protein kinase 11)
- cdc26 (cell division cycle 26 homolog)
- anapc10 (anaphase promoting complex subunit 10)
- kif22 (kinesin family member 22)
- cpeb4a (cytoplasmic polyadenylation element binding protein 4a)
- adcy2a (adenylate cyclase 2a)
- mad2l2 (mitotic arrest deficient 2 like 2)
- anapc5 (anaphase promoting complex subunit 5)
- cpeb2 (cytoplasmic polyadenylation element binding protein 2)
- anapc11 (APC11 anaphase promoting complex subunit 11 homolog (yeast))
- pik3cb (phosphatidylinositol-4,5-bisphosphate 3-kinase, catalytic subunit beta)
- anapc2 (anaphase promoting complex subunit 2)
- stk10 (serine/threonine kinase 10)
- rps6kal (ribosomal protein S6 kinase a, like)
- ccnb1 (cyclin B1)
- adcy5 (adenylate cyclase 5)
- mad2l1 (MAD2 mitotic arrest deficient-like 1 (yeast))
- ins (preproinsulin)
- cpeb4b (cytoplasmic polyadenylation element binding protein 4b)
- kras (KRas proto-oncogene, GTPase)
- adcy7 (adenylate cyclase 7)
- hsp90ab1 (heat shock protein 90 alpha family class B member 1)
- cdc25b (cell division cycle 25B)
- insb (preproinsulin b)
- spdya (speedy/RINGO cell cycle regulator family member A)
- gnai2b (G protein subunit alpha i2b)
- gnai1 (G protein subunit alpha i1)
- adcy2b (adenylate cyclase 2b (brain))
- igf1 (insulin like growth factor 1)
- adcy1b (adenylate cyclase 1b)
- igf1ra (insulin like growth factor 1a receptor)
- mapk8b (mitogen-activated protein kinase 8b)
- hsp90aa1.1 (heat shock protein 90 alpha family class A member 1, tandem duplicate 1)
- mapk12b (mitogen-activated protein kinase 12b)
- akt3a (AKT serine/threonine kinase 3a)
- rps6ka3a (ribosomal protein S6 kinase A3a)
- si:ch211-132f19.7 (si:ch211-132f19.7)
- akt2 (AKT serine/threonine kinase 2)
- zgc:55558 (zgc:55558)
- rps6ka1 (ribosomal protein S6 kinase a, polypeptide 1)
- pik3r1 (phosphoinositide-3-kinase, regulatory subunit 1 (alpha))
- cdc16 (cell division cycle 16 homolog (S. cerevisiae))
- aurka (aurora kinase A)
- akt1 (AKT serine/threonine kinase 1)
- mapk14b (mitogen-activated protein kinase 14b)
- adcy9
- raf1a (Raf-1 proto-oncogene, serine/threonine kinase a)
- plk1 (polo-like kinase 1 (Drosophila))
- mos (MOS proto-oncogene, serine/threonine kinase)
- akt2l (v-akt murine thymoma viral oncogene homolog 2, like)
- mapk3 (mitogen-activated protein kinase 3)
- pik3ca (phosphatidylinositol-4,5-bisphosphate 3-kinase, catalytic subunit alpha)
- cdk2 (cyclin dependent kinase 2)
- ccnb2 (cyclin B2)
- mapk13 (mitogen-activated protein kinase 13)

Set: Progesterone-mediated oocyte maturation
